Organism: Homo sapiens
Source: Enrichr library Rummagene signatures
Set type: gene sets mined from supplementary tables of open-access papers
Resource: https://rummagene.com/

Labelled down (64):
LCN2, GJB3, ACOD1, EPX, PIWIL2, IL5, CCDC70, CHI3L1, ULBP1, PRG2, NPTX2, ALPL, WNK2, NAPSA, HP, FZD7, MMP8, ACSM4, NIM1K, ACTA1, PLEKHH2, KCNC3, RNF207, HSD17B13, CALML3,
KCTD15, CCDC149, PGLYRP1, NR2E1, IRX3, LRP2, COL1A2, NHLH1, CA13, MYL11, ABO, FAM167B, ADAMDEC1, LY6D, TBX18, AIRE, SEMA6D, FBP2, STYXL1, HPR, COL6A1, SLFN11, ULBP3, ULBP2, CACNA1B,
GPRIN2, LRRC66, RNASE1, NDUFA1, DYSF, ENTPD3, TLE6, PROK2, RYR2, SLC22A4, SLFN13, PON3, ALX3, CHD5

Set: PMC8294544-pone.0254344.s002.xlsx-1 2 3 4 VS Down fc-5-Feature ID
Study: PMC8294544
